Organism: Saccharomyces cerevisiae
Source: YeastEnrichr library GO Molecular Function 2018
Set type: genes annotated to a Gene Ontology molecular function

Genes (55):
ACO1 DIN7 DLS1 DMC1 DPB2 DPB3 DPB4 EXO1 HMO1 HNT3 HOP2 ILV5 LAP3 LRP1 MCM10 MHF1 MHF2 MLH1 MND1 MRE11 MSH1 MSH2 MSH3 MSH4 MSH5
MSH6 NFI1 PHO4 PMS1 POL2 RAD17 RAD50 RAD51 RAD57 RAD9 RDH54 RFA1 RFA2 RFA3 RTS2 RTT106 SAE2 SIR3 SIR4 SMC1 SMC2 TDP1 TFB2 THO1 THP1
TPP1 XRS2 YJR084W YKU70 YKU80

Set: double-stranded DNA binding (GO:0003690)
